# Large earlobe

Organism: Homo sapiens
Source: Enrichr library DisGeNET
Set type: genes associated with a disease
Resource: https://www.disgenet.org

Genes (14):
CDH11 DHCR24 EFTUD2 EIF2S3 ELN FGD1 GJA1 MLXIPL NOTCH2 PHF6 PIGY PIK3CA SLC26A2 SMOC1
